abnormal renal plasma flow rate
Mus musculus (genes given as human orthologs), Harmonizome dataset MPO Gene-Phenotype Associations

deviation from the normal volume of plasma passing through the kidney per unit time (Mammalian Phenotype Ontology, MP_0005524)

Link: http://www.informatics.jax.org/searches/Phat.cgi?id=MP:0005524
Set type: phenotype
Association: gene-phenotype associations from phenotyping studies of knockout mice
Measurement: association by various assays depending on phenotype

Genes (9):
MAS1 SLC14A2 RGS4 TNS1 CYBB COL2A1 PTGER3 AGTR2 AGT
